USP16
Homo sapiens, miEAA, NPInter mature

microRNAs (52):
- hsa-miR-106a-3p
- hsa-miR-106b-3p
- hsa-miR-1286
- hsa-miR-142-3p
- hsa-miR-144-3p
- hsa-miR-15b-5p
- hsa-miR-16-2-3p
- hsa-miR-182-3p
- hsa-miR-190a-5p
- hsa-miR-190b-5p
- hsa-miR-1912-3p
- hsa-miR-195-3p
- hsa-miR-20b-3p
- hsa-miR-223-3p
- hsa-miR-2355-5p
- hsa-miR-302a-3p
- hsa-miR-302b-3p
- hsa-miR-302d-3p
- hsa-miR-302e
- hsa-miR-3163
- hsa-miR-3167
- hsa-miR-3180-3p
- hsa-miR-324-3p
- hsa-miR-330-3p
- hsa-miR-338-3p
- hsa-miR-372-3p
- hsa-miR-373-3p
- hsa-miR-425-3p
- hsa-miR-4301
- hsa-miR-4458
- hsa-miR-4500
- hsa-miR-488-3p
- hsa-miR-497-3p
- hsa-miR-519d-3p
- hsa-miR-520a-5p
- hsa-miR-520b-3p
- hsa-miR-520c-3p
- hsa-miR-520d-5p
- hsa-miR-520e-3p
- hsa-miR-520f-3p
- hsa-miR-526b-3p
- hsa-miR-548d-3p
- hsa-miR-548k
- hsa-miR-548x-3p
- hsa-miR-576-3p
- hsa-miR-582-3p
- hsa-miR-589-3p
- hsa-miR-640
- hsa-miR-758-3p
- hsa-miR-873-5p
- hsa-miR-876-3p
- hsa-miR-93-3p
